Organism: Mus musculus
Source: miEAA, GO Annotations indirect mature

microRNAs (24):
- mmu-miR-297a-5p
- mmu-miR-331-5p
- mmu-miR-297c-5p
- mmu-miR-669f-3p
- mmu-miR-1187
- mmu-miR-384-3p
- mmu-miR-329-3p
- mmu-miR-466f-3p
- mmu-miR-196a-5p
- mmu-miR-344e-3p
- mmu-miR-466p-5p
- mmu-miR-410-3p
- mmu-miR-466m-3p
- mmu-miR-466i-3p
- mmu-miR-196b-5p
- mmu-miR-1839-5p
- mmu-miR-297b-5p
- mmu-miR-467f
- mmu-miR-26a-5p
- mmu-miR-466e-5p
- mmu-miR-344d-3p
- mmu-miR-466a-5p
- mmu-miR-466o-3p
- mmu-miR-362-3p

microRNA set: positive regulation of type B pancreatic cell apoptotic process (GO:2000676)
